PMC3702285-cddis2013211x6.pdf-151-PRKD2 PRKD2
Homo sapiens, Enrichr library Rummagene kinases

Study: PMC3702285
Set type: gene sets mined from supplementary tables of open-access papers
Resource: https://rummagene.com/

Genes (43):
- FOSL2 (FOS like 2, AP-1 transcription factor subunit)
- OTULINL (OTU deubiquitinase with linear linkage specificity like)
- SNRPD1 (small nuclear ribonucleoprotein D1 polypeptide)
- MAP3K3 (mitogen-activated protein kinase kinase kinase 3)
- TRMU (tRNA mitochondrial 2-thiouridylase)
- UTP4 (UTP4 small subunit processome component)
- CXCL6 (C-X-C motif chemokine ligand 6)
- TMTC4 (transmembrane O-mannosyltransferase targeting cadherins 4)
- ARHGEF11 (Rho guanine nucleotide exchange factor 11)
- SCN4B (sodium voltage-gated channel beta subunit 4)
- TPTEP2-CSNK1E (TPTEP2-CSNK1E readthrough)
- BSG (basigin (Ok blood group))
- TMEM115 (transmembrane protein 115)
- ARF1 (ARF GTPase 1)
- SCARF2 (scavenger receptor class F member 2)
- TRAK1 (trafficking kinesin protein 1)
- DIAPH3 (diaphanous related formin 3)
- DVL1 (dishevelled segment polarity protein 1)
- ERI1 (exoribonuclease 1)
- SLC9A1 (solute carrier family 9 member A1)
- GPAT4 (glycerol-3-phosphate acyltransferase 4)
- YWHAE (tyrosine 3-monooxygenase/tryptophan 5-monooxygenase activation protein epsilon)
- TULP3 (TUB like protein 3)
- TOM1L1 (target of myb1 like 1 membrane trafficking protein)
- MRPL10 (mitochondrial ribosomal protein L10)
- PPP4R3A (protein phosphatase 4 regulatory subunit 3A)
- TRIM38 (tripartite motif containing 38)
- DVL1P1 (dishevelled segment polarity protein 1 pseudogene 1)
- CHKA (choline kinase alpha)
- RNPS1 (RNA binding protein with serine rich domain 1)
- CSNK1E (casein kinase 1 epsilon)
- TTI1 (TELO2 interacting protein 1)
- DGKZ (diacylglycerol kinase zeta)
- VEGFA (vascular endothelial growth factor A)
- CXCL5 (C-X-C motif chemokine ligand 5)
- YRDC (yrdC N6-threonylcarbamoyltransferase domain containing)
- NDNF (neuron derived neurotrophic factor)
- PARP6 (poly(ADP-ribose) polymerase family member 6)
- VARS1 (valyl-tRNA synthetase 1)
- TELO2 (telomere maintenance 2)
- PCK1 (phosphoenolpyruvate carboxykinase 1)
- BRD9 (bromodomain containing 9)
- U2AF1 (U2 small nuclear RNA auxiliary factor 1)
